Organism: Homo sapiens
Source: Harmonizome
Statements describing functions of genes distilled from biomedical publications

## fungus
Any of a major group (Fungi) of saprophytic and parasitic spore-producing organisms including molds, rusts, mildews, smuts, mushrooms, and yeasts. (BRENDA Tissue and Enzyme Source Ontology, BTO_0001494)
Genes: C3, CLEC7A, ITGAM, MDM2, TP53

## chromic
Genes: CD33, CXCL8

## nhr2
Genes: RUNX1, RUNX1T1, SIN3B, TCF12, TCF3

## cx45
Genes: GJA1, GJA4, GJA5, GJB1, GJB2, GJC1

## mycc
Genes: CDKN1B, MYC, MYCN

## desbuquois
Genes: CANT1, XYLT1

## ferrite
Genes: CCL21, IL1B, NFKB1, NOS2

## th9
Genes: BATF, IL9, SPI1

## drb5
Genes: HLA-B, HLA-DRA, HLA-DRB1

## ufm1
ubiquitin-fold modifier 1. UFM1 is a ubiquitin-like protein that is conjugated to target proteins by E1-like activating enzyme UBA5 (UBE1DC1; MIM 610552) and E2-like conjugating enzyme UFC1 (MIM 610554) in a manner analogous to ubiquitylation (see UBE2M; MIM 603173) (Komatsu et al., 2004 [PubMed 15071506]).[supplied by OMIM, Dec 2008] (NCBI Entrez Gene Database, 51569)
Genes: NCAM1, UBA5, UBD, UFC1, UFM1

## mir29a3p
Genes: MIR103A1, MIR103A2, MIR29A, MIR30B

## pv1
Genes: AGT, NRP1, PLVAP

## dix
Genes: AXIN1, DIXDC1, DVL1, DVL2

## poroma
Genes: ATF2, STAT3

## phosphoribosyl
Genes: APRT, DPYD, HPRT1, TYMS, UMPS

## pupil
Genes: ACTA2, APOE, OPN4, SLC6A3

## fh1
Genes: CFH, FHOD1, PFN1

## regressing
Genes: CCND1, CDKN2A, MMP3, TERT, THBS1, TP53

## persulfide
Genes: MOCS3, NFU1

## sugest
Genes: CCL2, TPBG, VEGFA

## methylamine
The simplest of the methylamines, consisting of ammonia bearing a single methyl substituent. (Chemical Entities of Biological Interest Ontology, CHEBI_16830)
Genes: AOC3, H3C14, H4C16, PADI4

## nup120
Genes: NUP160, NUP85

## fructosamine
Genes: ADRB2, FGF21, FN3K

## drb113021501
Genes: HLA-DQB1, HLA-DRB1

## mir133
Genes: CCN2, EGFR, MIR133A1, MIR133B, MIR208A

## nap
Genes: ADNP, CST3, DGKZ, MAPT

## prognathism
Genes: LTBP2, MATN1, MYO1H, SNX3, TGFB3

## sshow
Genes: CD46, IL1R1, SERPINA1, SFTPD

## prasugrel
Genes: CYP2B6, CYP2C19, CYP2C9, P2RY12, PEAR1

## xp11
Genes: MAGED4B, MTOR, SFPQ, TFE3


Collection: GeneRIF Biological Term Annotations
